BT-549
Homo sapiens, Enrichr library DepMap CRISPR GeneDependency CellLines 2023

Set type: genes whose CRISPR knockout reduces the fitness of a cancer cell line
Resource: https://depmap.org/

Genes (395):
ATP5ME, PDCL3, SEC62, PRORP, MTRF1L, PPP6C, PDCL, ENO1, TNS3, MRPL12, KIF2C, MRPS35, ZYX, MRPL46, KIF18B, XRCC2, UFC1, AKR1B15, SOCS3, NAGLU, DHX30, PPP6R3, EMC4, DVL1, LST1,
ALKBH8, C19orf25, ANKRD49, ITGAV, CALML6, CCDC6, BOD1L1, FCHO2, ELOVL1, FBXO42, LDLR, HEXIM1, ITGB1, KCTD10, SLC35A2, RNH1, MTG1, POLG2, TIPARP, HSPA13, CIRSR, CHTOP, GFM1, PRAMEF18, RBM15,
SH3GL1, SLC3A2, FAAP20, MAPKAP1, PKN2, CTDNEP1, SCRN2, PITPNM1, RNF123, CCDC51, GOLT1B, HNRNPA1, NCKAP1, UQCR10, KLF16, NME2, ORC3, EPC1, PDCD6, ANKRD11, DYNC1LI1, EXOC8, BAP1, MRPL3, UBE2V1,
FOSL1, DDX1, NSMCE4A, OR4C46, MRPL14, NDE1, SMIM3, OR1D5, SLX4, CITED4, CWC25, IL9R, LCE1B, TADA2A, GABARAP, CHTF18, KIFC1, RSAD1, UBE2H, CA5A, NR2C2AP, MRPS18B, DHX40, STEAP3, GSDMA,
CTC1, RAB35, RAPGEF1, UBA5, ZBTB39, COG7, ZFX, STRIP1, VPS52, IFITM2, HECTD1, PTAR1, ADAT3, COASY, POLG, SLMAP, TM7SF2, SMARCD1, PRAMEF12, CNOT9, UBE2S, EIF5AL1, VPS4A, ZNF689, RTRAF,
FKBP1A, HSD17B12, TWNK, SLC25A38, ZRANB2, RCC1L, ACACA, EEFSEC, NAA35, TYRO3, AARS2, MRPL28, TMEM242, TEFM, GOLGA6L6, INPP5K, PPIH, CHD8, GTF3C6, XYLT2, E2F3, GET1, CHD7, MCMBP, CDS2,
PYM1, MBTPS2, LEMD2, MRPS6, RHOA, RNF40, EGLN1, MTF1, DDA1, PDS5B, SULT1A1, ANKRD65, ATRN, WARS2, HEATR3, ALG8, BLTP2, PTCD1, SLC35B2, SPTLC2, PRAMEF20, MRPL23, INHBE, MRPS2, SDHB,
PSTK, NFE2L3, FRS2, SPTSSA, AHR, KRT33A, H3C11, TNPO1, G3BP1, MAP3K11, GPI, PHF23, NUP35, MRPL58, MRPL51, GET4, DPM3, DNAJA1, AP2B1, YEATS2, FBLIM1, H2AC8, CDC42SE1, ADAT2, PNKP,
DYNC1LI2, TCERG1, PABIR1, FOXM1, TSFM, FGFR1, RANBP1, FOXK1, LMNA, POTEF, UFM1, CPSF7, STARD7, STAMBP, SLC7A5, MRE11, KRTAP10-9, TIMM8A, LARS2, TBC1D20, OR1E2, QRSL1, PITRM1, MRPL47, GLRX3,
SEPSECS, FERMT2, DLST, SDHA, IMPDH2, LGALS9, PDSS1, SCAF4, NDUFV1, KRTAP5-3, SLC2A1, AVPR1A, TSLIG3B, SFTA2, SMARCA4, TXNRD1, JUN, SUZ12, RICTOR, CHTF8, DIDO1, SLC16A1, WDR26, METTL1, WDR48,
MZT2A, TOR2A, AGFG1, AASDHPPT, OTUB1, VCL, VPS16, ZNF593, NDUFS1, AKIRIN1, ZC3H13, CENPP, INTS15, HNRNPF, SAMD4A, GNB2, RELA, NDUFA13, STN1, MRPL17, TBC1D28, NDUFB4, NUTM2A, PICALM, GNB1,
HNRNPA2B1, NDUFA10, TAF1D, TRMT61A, UNC50, LENG8, SNRNP48, MRPL24, COXFA4, ZNF236, PRRC2A, RARS2, RGPD4, RANBP3, SPAG5, ARID1A, CRK, GPAT2, MRPL22, POLE3, RRP36, PAK2, NCOR1, EMC1, DSCC1,
NSUN4, YTHDF2, DNLZ, SLC25A10, MRPL15, LARP7, TACC3, ARF6, HMMR, FARS2, VEZT, TEN1, BCAR1, SRRM2, HARS2, NDUFS2, KDSR, NACA2, HSD17B10, ARPC2, CTAGE9, PXN, SAMD4B, ENSA, CAD,
BCS1L, UNC45A, MIB1, H2BC26, HAPLN2, USE1, TRMT10C, NDUFA8, KMT2D, C9orf78, CDC25B, UBALD1, TRAPPC13, RAB18, LENG1, KRTCAP2, PI4KB, SSBP1, TSPYL5, C1QBP, RHBDF1, SLC25A37, MTFMT, C3orf38, ZNF468,
CD2BP2, EARS2, MIDEAS, TPRKB, ILK, IER3IP1, HNRNPA1L2, NCOA4, NOXO1, MAEA, SOX15, AAAS, C1D, POLR1G, ELMO2, MRPL11, DDI2, FGFR1OP2, RNF25, OXSM, PARS2, AGAP9, OST4, ATP5MG, PIK3CB,
POT1, RPUSD4, MRPS25, E2F1, PSME3, UBAP2L, MRPS31, ATXN10, IREB2, KDM8, TBL1XR1, MRPL18, SLC4A1AP, SETD5, ENPP7, SMARCC1, WWTR1, TFB1M, PTPN1, PTK2
